GMEB1 (glucocorticoid modulatory element binding protein 1)
Homo sapiens, ChEA3 tissue library, lung

Content: genes co-expressed with the factor in samples of this tissue

Co-expressed genes (300):
RAB6C PAICSP1 CEP76 ACTA1 TMEM168 PNLIPP1 ZNF177 PAXIP1 KCNN1 EID2B FOXH1 RP11-147I3.1 ACTG1P23 FAM197Y7 SYNJ2BP CXXC5 BDNF RP11-346C16.4 PUDP FAM197Y3 RPL26P19 PCDHB9 MIEF2 QTRT2 UBE2Q2P1
AGO4 RASSF9 TREH FAM135A RP11-12M9.4 NKX6-2 HCFC1R1 P2RY11 CNDP1 RPL30P15 ZNF215 SLC25A33 MAP2K7 GID4 AC079753.4 TSC22D2 SEPTIN7P9 GRM1 SYDE2 CTD-2179L22.1 MAP4K5 PCDHB13 ATP5F1AP2 HMGB1P39 SLC8B1
ANKRD40 GRM6 TADA2B RNF214 DHRS7 RPL30P14 TLR10 CATSPERH CNTD1 ZNF584 KLC4 IQANK1 PRAF2 RP11-346I3.2 ACTR3C RP11-365F18.3 ZFAND3 SLC46A1 GATD1 PABPC1P11 SLC25A17 HAUS3 TOMM7 RP11-153I24.5 MTND2P12
VSNL1 RPL7P9 KICS2 NACA4P CCNI2 ZGRF1 ZNF567 RPS13P2 SPATA21 DISP2 FAM227B ZRANB3 NDRG3 TFEB RAB14 UBE2V2 AC105339.1 HRK QNG1 PIPSL ARHGAP1 ASB18 LRRC47 TEPSIN GPX7
IAPP ST20 FAM78B THG1L PIDD1 KIAA1958 ZNF808 AC008686.1 PRELID2 SMARCC1 C2orf92 FRA10AC1 LDB3 CROCCP3 RP11-290O12.1 COL13A1 FEZ2 TMEM50B BBS12 NUDT16L1 RP11-548H18.2 SAG ZFP37 AGBL4 SNAPC4
PDK2 BNIP2 UVSSA TSPAN5 CSPP1 TIMM44 CARM1LP HMGCL OGG1 ANKRD19P CCDC38 RHOXF2B CEP41 MALSU1 SLC25A14 CEP295 RPP30 ELF2 NCR1 TXNDC17 SRP54-AS1 DRC12 CALN1 EMILIN3 TIGD6
MILR1 BHMT NSUN5P2 TMPRSS11B MAPDA LMOD1 PARPBP ZSCAN5A RP11-331G2.6 EMC4 SLC2A4 AC063976.7 ZNF275 IFITM2 LSM7 SYT17 ZNHIT1 CCDC27 EBPL SIM1 ABHD18 YWHAQP5 RP11-288H12.3 KAZN NOL9
ZNF347 RPS4XP22 NME4 SNX22 RP11-617J18.1 SLC30A4 RP11-461G12.2 SOWAHC USP18 ATP6V1C2 SKA2 POMT1 RHBDL2 ZC3H10 POLR2J3 MYO18A ZNF69 AS3MT ZNF430 TRIM55 SLC38A7 SNAPC3 TFB1M SKP2 AFG3L1P
FN3KRP SLC38A6 PRKRIP1 ACOT1 GCNT4 GCC1 MTDH ACOXL MTND1P23 CUTA PYGO1 ZBTB8A LRRD1 NFS1 B3GALT6 SH3BGRL3 GTF2H2B PLA2G2C ZNF2 NEK6 SIMC1 RP11-15G8.1 TUBGCP6 APOBEC3C TOGARAM1
AC019109.1 ATXN2 SEC22C FAM184B MEA1 TCF7L1 B4GAT1 FAM180B FBXO44 CCDC144CP NMNAT1 CWC25 ELOCP33 VPS37C ZNF716 ZNF257 TOMM22 ZNF724 ZNF212 ADAP2 GPX1P1 AZU1 ZNF114 GPN2 YIPF2
PRNP BEND2 CYLD DNAI4 PRPF38A RPAP2 SPOUT1 NDUFC2 GAPDHP72 TMEM41A GPT2 CMB9-22P13.1 RIT1 CLEC16A AC007192.4 GFOD2 GS1-466O4.5 GPR82 PDHX IGLVI-42 SLC5A5 RP11-863N1.4 DOC2A RP1-60G11.1 USP9YP17
RP11-485B17.12 SEMA4F CA14 IGLV3-31 RP11-541G7.4 TRBV5-2 TSEN15P3 AP000457.2 RP11-108F14.1 ELOCP14 ELOCP7 RP11-373F14.1 RAB9AP1 RAB9AP3 CTD-2526L21.2 RP11-401E14.3 PNPLA4P1 RP11-25L5.2 FXYD6P3 RP11-567B20.1 DLGAP5P1 RP11-160K17.1 RP4-655C5.7 RP11-373F14.2 GNG5P5
